Phenotype: Hypergastrinemia
Species: Homo sapiens
Database: Human Phenotype Ontology gene annotations
Description: An elevated amount of gastrin in the blood.
Identifier: HP:0500167
Synonyms: Elevated gastrin in the blood; Increased blood gastrin
Parent terms: is a Abnormal circulating gastrin concentration

Genes with this phenotype in their diseases (4):
- CDKN1B (cyclin dependent kinase inhibitor 1B): Multiple endocrine neoplasia type 1 (ORPHA:652, frequent)
- CDKN2B (cyclin dependent kinase inhibitor 2B): Multiple endocrine neoplasia type 1 (ORPHA:652, frequent)
- MCOLN1 (mucolipin TRP cation channel 1): mucolipidosis type IV (OMIM:252650)
- MEN1 (menin 1): Multiple endocrine neoplasia type 1 (ORPHA:652, frequent)
